Organism: Gallus gallus
Source: miRDB v6.0
Method: targets predicted by MirTarget, scored from 50 to 100; a score above 80 is most likely real

Predicted targets, score 80 to 90 (85):
- ABRAXAS2 (abraxas 2, BRISC complex subunit)
- ACSL4 (acyl-CoA synthetase long chain family member 4)
- ACTL6A (actin like 6A)
- ADAMTS9 (ADAM metallopeptidase with thrombospondin type 1 motif 9)
- ARFIP1 (ADP ribosylation factor interacting protein 1)
- ARHGEF26 (Rho guanine nucleotide exchange factor 26)
- ARL15 (ADP ribosylation factor like GTPase 15)
- ATP4B (ATPase H+/K+ transporting beta subunit)
- BDNF (brain derived neurotrophic factor)
- BTBD10 (BTB domain containing 10)
- C17orf75 (C17orf75 homolog)
- C1orf146 (C1orf146 homolog)
- C1orf21 (C1orf21 homolog)
- CADM2 (cell adhesion molecule 2)
- CAMKK2 (calcium/calmodulin dependent protein kinase kinase 2)
- CASC4 (cancer susceptibility candidate 4)
- CXCL8 (C-X-C motif chemokine ligand 8)
- CYP2AB5 (cytochrome P450, family 2, subfamily AB, polypeptide 5)
- DDX5 (DEAD-box helicase 5)
- DHRS11 (dehydrogenase/reductase 11)
- DPP6 (dipeptidyl peptidase like 6)
- ELAVL2 (ELAV like RNA binding protein 2)
- ENDOG (endonuclease G)
- ERN1 (endoplasmic reticulum to nucleus signaling 1)
- ESYT2 (extended synaptotagmin 2)
- FAAH (fatty acid amide hydrolase)
- FAM210B (family with sequence similarity 210 member B)
- FCF1 (FCF1 rRNA-processing protein)
- FCHSD2 (FCH and double SH3 domains 2)
- FGL2 (fibrinogen like 2)
- FLRT2 (fibronectin leucine rich transmembrane protein 2)
- GLI3 (GLI family zinc finger 3)
- GNB4 (G protein subunit beta 4)
- GPAT4 (glycerol-3-phosphate acyltransferase 4)
- GPR6 (G protein-coupled receptor 6)
- GSR (glutathione-disulfide reductase)
- HIC2 (hypermethylated in cancer 2)
- HLCS (holocarboxylase synthetase)
- HMGB1 (high mobility group box 1)
- INPP5K (inositol polyphosphate-5-phosphatase K)
- KLF12 (Kruppel-like factor 12)
- KNDC1 (kinase non-catalytic C-lobe domain containing 1)
- KNTC1 (kinetochore associated 1)
- LAMP1 (lysosomal associated membrane protein 1)
- LGMN (legumain)
- LIN54 (lin-54 DREAM MuvB core complex component)
- LOC771456 (histamine N-methyltransferase-like)
- LVRN (laeverin)
- LY86 (lymphocyte antigen 86)
- LYPD6B (LY6/PLAUR domain containing 6B)
- MAP2K1 (mitogen-activated protein kinase kinase 1)
- MAP4K3 (mitogen-activated protein kinase kinase kinase kinase 3)
- METTL4 (methyltransferase like 4)
- MIER3 (MIER family member 3)
- MSN (moesin)
- MUC2 (mucin 2, oligomeric mucus/gel-forming)
- NFASC (neurofascin)
- NRXN1 (neurexin 1)
- OPRK1 (opioid receptor kappa 1)
- OTOGL (otogelin-like)
- PATJ (PATJ, crumbs cell polarity complex component)
- PCSK1 (proprotein convertase subtilisin/kexin type 1)
- PPM1B (protein phosphatase, Mg2+/Mn2+ dependent 1B)
- PSMD12 (proteasome 26S subunit, non-ATPase 12)
- PTPRT (protein tyrosine phosphatase, receptor type T)
- QNG1 (Q-nucleotide N-glycosylase 1)
- RASGEF1A (RasGEF domain family member 1A)
- RBBP5 (RB binding protein 5, histone lysine methyltransferase complex subunit)
- RBP1 (retinol binding protein 1)
- RNMT (RNA guanine-7 methyltransferase)
- SLC12A1 (solute carrier family 12 member 1)
- SOS1 (SOS Ras/Rac guanine nucleotide exchange factor 1)
- STX16 (syntaxin 16)
- SWSAP1 (SWIM-type zinc finger 7 associated protein 1)
- SYT4 (synaptotagmin 4)
- TIAM1 (T-cell lymphoma invasion and metastasis 1)
- TMEM255A (transmembrane protein 255A)
- TRAF3 (TNF receptor associated factor 3)
- TTC33 (tetratricopeptide repeat domain 33)
- WWC2 (WW and C2 domain containing 2)
- YWHAG (tyrosine 3-monooxygenase/tryptophan 5-monooxygenase activation protein gamma)
- ZBTB20 (zinc finger and BTB domain containing 20)
- ZCCHC2 (zinc finger CCHC-type containing 2)
- ZEB2 (zinc finger E-box binding homeobox 2)
- ZMYND8 (zinc finger MYND-type containing 8)

Predicted targets, score 90 to 100 (30):
- ADGRV1 (adhesion G protein-coupled receptor V1)
- AKAP17A (A-kinase anchoring protein 17A)
- APOPT1 (apoptogenic 1, mitochondrial)
- CAMSAP2 (calmodulin regulated spectrin associated protein family member 2)
- CERS3 (ceramide synthase 3)
- CHUNK-1 (CHUNK-1 protein)
- CP (ceruloplasmin)
- DCLK1 (doublecortin like kinase 1)
- ESRP1 (epithelial splicing regulatory protein 1)
- ISPD (isoprenoid synthase domain containing)
- LGR5 (leucine rich repeat containing G protein-coupled receptor 5)
- MANSC4 (MANSC domain containing 4)
- MAP3K9 (mitogen-activated protein kinase kinase kinase 9)
- MPV17L2 (MPV17 mitochondrial inner membrane protein like 2)
- PER2 (period circadian clock 2)
- PPP1R2 (protein phosphatase 1 regulatory inhibitor subunit 2)
- PSPC1 (paraspeckle component 1)
- PTPRG (protein tyrosine phosphatase, receptor type G)
- REV1 (REV1, DNA directed polymerase)
- RIT1 (Ras like without CAAX 1)
- RWDD4 (RWD domain containing 4)
- SLC37A3 (solute carrier family 37 member 3)
- SRP54 (signal recognition particle 54)
- SYNJ1 (synaptojanin 1)
- TAB3 (TGF-beta activated kinase 1/MAP3K7 binding protein 3)
- TERF2IP (TERF2 interacting protein)
- TGDS (TDP-glucose 4,6-dehydratase)
- TOB1 (transducer of ERBB2, 1)
- UQCRB (ubiquinol-cytochrome c reductase binding protein)
- ZNF507 (zinc finger protein 507)

Transcript models since retired from RefSeq, score 80 or more (63):
- XM_004936123
- XM_004938382
- XM_004943028
- XM_004944220
- XM_004946986
- XM_004946990
- XM_004946993
- XM_015274672
- XM_015274715
- XM_015276802
- XM_015276804
- XM_015276805
- XM_015276807
- XM_015276808
- XM_015277279
- XM_015277294
- XM_015277566
- XM_015277567
- XM_015280552
- XM_015280736
- XM_015281556
- XM_015281557
- XM_015281561
- XM_015283290
- XM_015283295
- XM_015283693
- XM_015285532
- XM_015285687
- XM_015286036
- XM_015286149
- XM_015286151
- XM_015286154
- XM_015286366
- XM_015287552
- XM_015287553
- XM_015287554
- XM_015287818
- XM_015287823
- XM_015287855
- XM_015289726
- XM_015291390
- XM_015291508
- XM_015291632
- XM_015292116
- XM_015292502
- XM_015292936
- XM_015296417
- XM_015296701
- XM_015296783
- XM_015296784
- XM_015296785
- XM_015296786
- XM_015296788
- XM_015299657
- XM_015300792
- XM_015302242
- XM_416018
- XM_416397
- XM_416699
- XM_417344
- XM_422156
- XM_424275
- XM_426708

microRNA: gga-miR-1562-5p
